Organism: Rattus norvegicus
Source: miEAA, GO Annotations indirect mature

microRNAs (4):
rno-miR-29a-3p, rno-miR-29b-3p, rno-miR-150-5p, rno-miR-203a-3p

microRNA set: neuropilin binding (GO:0038191)
